response to aluminum ion
Arabidopsis thaliana, Gene Ontology annotations

Any process that results in a change in state or activity of a cell or an organism (in terms of movement, secretion, enzyme production, gene expression, etc.) as a result of an aluminum ion stimulus.

Identifier: GO:0010044
Synonyms: response to aluminium ion; response to aluminum
Parent terms: is a response to metal ion
Child terms with annotated genes: cellular response to aluminum ion (1)
Aspect: biological process
Evidence codes: IBA biological aspect of ancestor; IEA electronic annotation; IEP expression pattern; IMP mutant phenotype

Genes annotated directly (15):
- ABCB27 (transporter associated with antigen processing protein 2): acts upstream of or within, IMP PMID:8819866 | involved in, IEA
- ALMT1 (aluminum-activated malate transporter 1): acts upstream of or within, IMP PMID:16740662; IEP PMID:17885092; IMP PMID:22413742
- ALS3 (aluminum sensitive 3): acts upstream of or within, IMP PMID:12223767 | involved in, IBA; IEA
- AT1G51340 (MATE efflux family protein): involved in, IEP PMID:18826429; IEP PMID:22413742
- AT4G23870 (uncharacterized protein): acts upstream of or within, IMP PMID:35154218
- AT5G22890 (C2H2 and C2HC zinc fingers superfamily protein): involved in, IMP PMID:23935008; IEA
- AT5G27920 (F-box family protein): acts upstream of or within, IMP PMID:33528836
- ATR (Ataxia telangiectasia-mutated and RAD3-like protein): acts upstream of or within, IMP PMID:18835170
- EMB2757 (Transducin/WD40 repeat-like superfamily protein): involved in, IMP PMID:22345493
- GRP-3 (glycine-rich protein 3): acts upstream of or within, IMP PMID:26939065
- LUH (LEUNIG-like protein): acts upstream of or within, IMP PMID:28181322
- PLDGAMMA1 (phospholipase D gamma 1): acts upstream of or within, IMP PMID:22163277
- SLK2 (SEUSS-like 2): acts upstream of or within, IMP PMID:28181322
- STOP1 (C2H2 and C2HC zinc fingers superfamily protein): acts upstream of or within, IMP PMID:17535918 | involved in, IMP PMID:23935008; IEA
- SUV2 (protein dimerization): involved in, IEP PMID:28556304; IMP PMID:28556304

Further genes annotated to more specific terms (1):
AT5G64220
